Organism: Homo sapiens
Source: Harmonizome dataset GO Biological Process Annotations 2025
Set type: biological process
Association: gene-biological process associations from curated gene annotations
Measurement: association by literature curation

Genes (40):
RPS3, POLE, ADPRS, HUWE1, LRIG3, PRMT6, XPA, NEIL1, PARG, POLGARF, POLK, LIG4, TDG, NTHL1, RPA3, MPG, POLR1A, HMGA1, POLG2, HMGA2, APEX2, NEIL3, LRIG1, XRCC4, DNA2,
FEN1, XRCC1, PNKP, APEX1, MUTYH, OGG1, POLR1B, SMUG1, POLL, ERCC6, WRN, UNG, USP47, POLD1, ERCC5

Set: base-excision repair
In base excision repair, an altered base is removed by a DNA glycosylase enzyme, followed by excision of the resulting sugar phosphate. The small gap left in the DNA helix is filled in by the sequential action of DNA polymerase and DNA ligase. (Gene Ontology, GO_0006284)
Link: http://amigo.geneontology.org/amigo/term/GO:0006284
